host-mediated modulation of intestinal microbiota composition
Macaca mulatta, Gene Ontology annotations

The biological process involved in maintaining the steady-state number of cells within a population of free-living cells such as the bacteria in the gut.

Identifier: GO:0048874
Synonyms: host-mediated regulation of intestinal microbiota composition
Parent terms: is a homeostasis of number of cells; is a host-mediated perturbation of symbiont process
Aspect: biological process
Evidence codes: IBA biological aspect of ancestor; IEA electronic annotation

Genes annotated directly (1):
- ST6GALNAC1 (ST6 N-acetylgalactosaminide alpha-2,6-sialyltransferase 1): involved in, IBA; IEA

Genes annotated directly: involved in, IEA (5):
CARD9 CX3CR1 LRRC19 NAPEPLD NLRP6
